Transcription factor: SOX5 (SRY-box transcription factor 5)
Species: Homo sapiens
Database: ChEA3 tissue library, urinary
Content: genes co-expressed with the factor in samples of this tissue

Co-expressed genes (300):
DMD, RUNX1T1, VSTM2A, NFIA, ITPR1, NBEA, ZEB2, RALGAPA1, PTCH1, MEF2C, GOLGA2P11, PPFIA2, AKAP6, RP11-144C15.1, ADGRD1, EBF1, CADPS, NHSL2, FOXP2, TNRC6C, CCDC141, TRARG1, PRDM6, NPM1P37, TXLNB,
UBR3, PPP1R12A, CCKAR, CDC42BPA, BTNL8, CNTNAP5, WDR7, GREM2, ZEB1, TAC4, IRAK1BP1, SORBS1, CD180, BNC2, SYT2, POGLUT2P1, AC024560.3, TMOD2, GLP2R, IRAG1, RP11-327P2.7, PDZRN3, UBR1, RP11-275F13.3, GVINP1,
MLLT10, MBNL1, CD40LG, NXPE4, ZNF233, RPL7P11, PFN1P10, RP11-57K17.1, PPP1R2P6, AL138479.3, AL596220.1, SH3D19, PABPC1L2A, RP11-12A20.7, CHRNA2, DNM3, ELMO1, C10orf53, ZBTB16, SMARCA2, IGSF10, RP11-157L3.11, CCDC13, C9orf152, KRT8P46,
HDAC4, PMP2, TIAM2, CDR1, CACNA1C, MYOM1, EPHA3, SYNPO2, FAM120C, ANKRD17, FAM180B, RAPGEF4, HIPK1, AFF2, PPP1R12B, CCN5, CLASP1, NDUFB5P1, HERC1, SCAPER, DRC5, NCOR1P1, CTD-2179L22.1, SRRM4, DGKG,
RP3-393P12.1, GPX6, EPC2, STIM2, RP1-130L23.1, OR7E162P, MYL6P2, CYLC2, ABCA8, PRKG1, ZNF106, BRWD1P2, RYR2, CD300E, RP11-574M7.2, TMEM229A, CACNG3, AC012066.1, MTRNR2L10, ZNF625, PAX5, OLA1P1, KLHL32, PODN, CPEB3,
TNRC6B, THAP12P9, OR7A17, APC, INTS4P2, RP11-95P9.1, MBD5, PLA2G7, RP11-548K12.2, FNDC9, FAM216B, HLA-V, KASH5, HLA-F, RPL23AP66, HNRNPA3P15, LST1, SSX5, PTMAP2, RP11-112J1.3, MYOCD, SEC63P1, TREML2, BMPR1AP1, RBMS3,
SLMAP, CDH19, GLUD2, CHRM2, HOXB13, CTB-95D12.1, GRIA1, RPL23AP22, MAGI2, NRXN1, ST6GALNAC5, RCVRN, PRKAR1AP1, PTMAP8, AC011242.5, ABI3BP, KRT26, YWHAEP5, APBB2, RP11-330M2.4, PAX4, SEPTIN7P8, MTND4P14, ATXN7L1, ST13P10,
AKAP17BP, POTEJ, CACNG2, ANKRD44, TUBAP4, AC079248.1, HNRNPH1P3, RP11-23F23.3, BRAFP1, RP11-641A6.5, PLCB1, RP11-1109M24.14, KRT8P24, RP11-680L20.1, ARL2BPP2, COP1P1, KCNJ5, RP11-673E1.3, SERBP1P6, HNRNPA3P1, PTEN, RP3-432I18.1, CLIC4P1, CLRN1, GIGYF2,
WASF4P, ANP32BP3, MAGI3, CYCSP52, ACTG1P17, RP11-386M24.4, LRP6, RP3-509L4.3, KRT73, HSP90B2P, HSP90AB7P, RP11-295H24.3, RP4-682C21.2, PDLIM3, ROCK1, DNAJB1P1, MTRNR2L6, EIF5P1, RP11-430C1.2, RP11-37J13.1, RP11-161H23.10, RP13-75G22.1, RPL23AP35, LSAMP, RP6-218J18.2,
RP11-1217F2.1, AC002056.3, RP11-358D17.1, NPM1P6, AC005795.1, PIPSL, PDIA3P1, RP11-231C18.3, HNRNPA1P18, RANP3, LY6G6E, CTNNA1P1, CTA-714B7.4, UBBP1, AC007238.1, RBMXP4, B3GNT2P1, RP11-438L7.3, HSP90AA6P, ACTG1P21, RIOK3P1, GAPDHP47, DIPK1C, SDC4P, PRR13P4,
RBM8B, SPON1, EHBP1, RP11-492I2.1, CPED1, BIRC8, CALM2P2, AC009413.2, RP11-548K12.1, NUCKS1P1, RP11-759L5.2, DYNLL1P3, RP11-572M11.2, RP11-154D3.1, B3GALT2, CSNK2A3, KCNK10, RP11-795J1.2, DHX9P1, RBMY2FP, POTEKP, R3HDM2P2, HSPD1P7, RP11-676M6.1, MTRNR2L13,
AC005077.7, RP11-181C21.4, RP11-30M20.1, ELL2P1, DNAJA1P5, HSP90AB6P, GAB1, NPM1P43, UBE2HP1, SPATA2P1, RPS4XP3, LARP4P, RP11-325P15.2, YWHAQP7, ONECUT1, CSNK1A1L, HNRNPA3P2, UBBP4, RP11-329A14.2, UBBP3, AC007677.2, LSM1P1, RP11-157J24.1, RP11-129H15.4, RPL7L1P12
